Disease: CD40 ligand deficiency
Species: Mus musculus
Database: Alliance of Genome Resources disease annotations
Description: A combined T cell and B cell immunodeficiency that is a X-linked immunodeficiency with hyperimmunoglobulin M (XHIM) affecting isotype switching and is caused by the absence of CD40 ligand which is normally expressed on activated CD4+ T cells. Individuals with this mutation are unable to switch from IgM to IgG, IgA and IgE.
Identifier: DOID:0060022
Synonyms: HIGM1; HIGM1 syndrome; HIGM1 syndromes; HIGMX-1; hyper-IgM immunodeficiency syndrome, type 1; Hyper IgM Syndrome 1
Parent terms: is a X-linked recessive disease; is a hyperimmunoglobulin syndrome; is a combined T cell and B cell immunodeficiency
Child terms with annotated genes: ectodermal dysplasia and immunodeficiency 1 (1)
Evidence codes: IEA electronic annotation

Associated genes (1):
- Cd40lg (CD40 ligand): implicated via orthology, IEA based on CD40LG (Hsa)

Further genes annotated to more specific terms (1):
Ikbkg
